Structure: limb digit
Species: Mus musculus
Database: Alliance of Genome Resources curated wild-type expression
Identifier: EMAPA:32725
Parent terms: part of autopod
Child terms with annotated genes: phalanx (197); digit skin (38); digit epithelium (13); forelimb digit (299); hindlimb digit (421); digit mesenchyme (213); limb digit 1 (239); limb digit 2 (297); limb digit 3 (298); limb digit 4 (292); limb digit 5 (225); digit connective tissue (1); interphalangeal joint (26)
Aspect: anatomical structure
Further genes annotated only to more specific terms: 496

Genes expressed here (113):
- Adamts20 (ADAM metallopeptidase with thrombospondin type 1 motif 20): (TS20, RNA in situ) PMID:12925592
- Alx4 (aristaless-like homeobox 4): (TS23, RNA in situ) PMID:9426253
- Arsi (arylsulfatase i): (TS21, RNA in situ) PMID:20503373
- Barx2 (BarH-like homeobox 2): (TS20, immunohistochemistry) PMID:15800003
- Bcl2a1a (B cell leukemia/lymphoma 2 related protein A1a): (TS21, RNA in situ) PMID:8952545
- Bmp2 (bone morphogenetic protein 2): (TS23, RNA in situ) PMID:2481605
- Bmp5 (bone morphogenetic protein 5): (TS22, RNA in situ) PMID:9475750
- Bmpr1b (bone morphogenetic protein receptor, type 1B): (TS22, RNA in situ) PMID:19327734; (TS21, RNA in situ) PMID:19327734; 3 more
- C1qtnf3 (C1q and tumor necrosis factor related protein 3): (TS22, RNA in situ) PMID:11071891
- Casp3 (caspase 3): (TS21, immunohistochemistry) PMID:20809987
- Cdkn1c (cyclin dependent kinase inhibitor 1C): (TS20, knock-in reporter) PMID:28196404; (TS21, immunohistochemistry) PMID:11677056; 2 more
- Ceacam1 (CEA cell adhesion molecule 1): (TS23, RNA in situ) PMID:2133556; (TS26, RNA in situ) PMID:2133556; 1 more
- Cnbp (cellular nucleic acid binding protein): (TS21, immunohistochemistry) PMID:12706888
- Col2a1 (collagen, type II, alpha 1): (TS25, RNA in situ) PMID:8405667; (TS20, immunohistochemistry) PMID:15800003; 1 more
- Cyp26b1 (cytochrome P450, family 26, subfamily b, polypeptide 1): (TS20, RNA in situ) PMID:22387209; (TS22, RNA in situ) PMID:11744378
- Dach1 (dachshund family transcription factor 1): (TS21, immunohistochemistry) PMID:11025202
- Dag1 (dystroglycan 1): (TS23, RNA in situ) PMID:8589441; (TS20, RNA in situ) PMID:8589441
- Dcx (doublecortin): (TS25, immunohistochemistry) PMID:17897623; (TS22, immunohistochemistry) PMID:17897623
- Dkk1 (dickkopf WNT signaling pathway inhibitor 1): (TS20, RNA in situ) PMID:20144607; (TS21, RNA in situ) PMID:20144607
- Dmd (dystrophin, muscular dystrophy): (TS23, RNA in situ) PMID:8589441; (TS22, knock-in reporter) PMID:9626497; 1 more
- Dock6 (dedicator of cytokinesis 6): (TS21, RNA in situ) PMID:21820096
- Dtna (dystrobrevin alpha): (TS21, immunohistochemistry) PMID:15261837
- Dusp6 (dual specificity phosphatase 6): (TS21, RNA in situ) PMID:11960712; (TS20, RNA in situ) PMID:11960712
- Efna2 (ephrin A2): (TS21, RNA in situ) PMID:8903354; (TS20, RNA in situ) PMID:8903354
- Efna4 (ephrin A4): (TS20, RNA in situ) PMID:8903354
- Efnb1 (ephrin B1): (TS22, RNA in situ) PMID:8903354; (TS23, RNA in situ) PMID:8903354
- Efnb2 (ephrin B2): (TS20, RNA in situ) PMID:8808709
- Emilin3 (elastin microfibril interfacer 3): (TS21, immunohistochemistry) PMID:14706625
- En1 (engrailed 1): (TS21, knock-in reporter) PMID:9463360
- Epha4 (Eph receptor A4): (TS20, RNA in situ) PMID:8808709
- Esr2 (estrogen receptor 2 (beta)): (TS22, RNA in situ) PMID:10330493
- Etl4 (enhancer trap locus 4): (TS22, knock-in reporter) PMID:9706697
- Etv5 (ets variant 5): (TS20, knock-in reporter) PMID:30923534; (TS22, knock-in reporter) PMID:30923534
- Ext1 (exostosin glycosyltransferase 1): (TS21, RNA in situ) PMID:10878610
- Ext2 (exostosin glycosyltransferase 2): (TS21, RNA in situ) PMID:10878610
- Extl1 (exostosin-like glycosyltransferase 1): (TS21, RNA in situ) PMID:10878610
- Fam181b (family with sequence similarity 181, member B): (TS21, RNA in situ) PMID:26407640
- Fn1 (fibronectin 1): (TS22, RNA in situ) PMID:16911276
- Frzb (frizzled-related protein): (TS23, RNA in situ) PMID:15183306
- Fzd6 (frizzled class receptor 6): (TS26, RT-PCR) PMID:23439395; (TS22, RT-PCR) PMID:23439395; 1 more
- Gdf5 (growth differentiation factor 5): (TS21, RNA in situ) PMID:24098149; (TS23, RNA in situ) PMID:15183306; 2 more
- Gja1 (gap junction protein, alpha 1): (TS23, RNA in situ) PMID:14729836; (TS22, RNA in situ) PMID:14729836
- Gli1 (GLI-Kruppel family member GLI1): (TS21, RNA in situ) PMID:14745966
- Gli3 (GLI-Kruppel family member GLI3): (TS21, RNA in situ) PMID:14745966
- Hand1 (heart and neural crest derivatives expressed 1): (TS21, RNA in situ) PMID:12666206
- Hic1 (hypermethylated in cancer 1): (TS23, RNA in situ) PMID:10072440
- Hoxd10 (homeobox D10): (TS20, RNA in situ) PMID:23913823
- Hoxd12 (homeobox D12): (TS20, RNA in situ) PMID:22374744
- Hoxd13 (homeobox D13): (TS20, RNA in situ) PMID:22374744
- Hoxd9 (homeobox D9): (TS20, RNA in situ) PMID:23913823
- Hrnr (hornerin): (TS24, RT-PCR) PMID:23439395
- Hs6st2 (heparan sulfate 6-O-sulfotransferase 2): (TS22, RNA in situ) PMID:15499561
- Id1 (inhibitor of DNA binding 1, HLH protein): (TS24, RNA in situ) PMID:1361374
- Igfbp5 (insulin-like growth factor binding protein 5): (TS22, RNA in situ) PMID:10926090
- Ihh (Indian hedgehog): (TS20, RNA in situ) PMID:11118883; (TS21, RNA in situ) PMID:14745966
- Il17b (interleukin 17B): (TS25, immunohistochemistry) PMID:15596145
- Ivl (involucrin): (TS26, RT-PCR) PMID:23439395; (TS22, RT-PCR) PMID:23439395; 1 more
- Kcne3 (potassium voltage-gated channel, Isk-related subfamily, gene 3): (TS21, RNA in situ) PMID:31754927
- Lgals3 (lectin, galactose binding, soluble 3): (TS21, RNA in situ) PMID:7655085
- Lmx1b (LIM homeobox transcription factor 1 beta): (TS23, RNA in situ) PMID:15183306; (TS22, RNA in situ) PMID:15183306
- Lpar1 (lysophosphatidic acid receptor 1): (TS20, RNA in situ) PMID:18924241
- Map1lc3a (microtubule-associated protein 1 light chain 3 alpha): (TS20, RNA in situ) PMID:18069693
- Map1lc3b (microtubule-associated protein 1 light chain 3 beta): (TS20, RNA in situ) PMID:18069693
- Map3k5 (mitogen-activated protein kinase kinase kinase 5): (TS23, RNA in situ) PMID:17602894
- Mdk (midkine): (TS22, immunohistochemistry) PMID:7867507
- Mid1ip1 (Mid1 interacting protein 1 (gastrulation specific G12-like (zebrafish))): (TS22, RNA in situ) PMID:15070402
- Msx1 (msh homeobox 1): (TS22, knock-in reporter) PMID:16157866
- Mthfd1l (methylenetetrahydrofolate dehydrogenase (NADP+ dependent) 1-like): (TS20, RNA in situ) PMID:19948730; (TS21, RNA in situ) PMID:19948730
- Myo10 (myosin X): (TS22, knock-in reporter) PMID:30679680
- Naip1 (NLR family, apoptosis inhibitory protein 1): (TS20, RNA in situ) PMID:11930148
- Nbas (neuroblastoma amplified sequence): (TS21, immunohistochemistry) PMID:29929043
- Ncam1 (neural cell adhesion molecule 1): (TS23, RNA in situ) PMID:1421527
- Nkx3-2 (NK3 homeobox 2): (TS24, RNA in situ) PMID:9256352
- Nog (noggin): (TS21, RNA in situ) PMID:24098149; (TS20, RNA in situ) PMID:24098149; 1 more
- Pcsk6 (proprotein convertase subtilisin/kexin type 6): (TS24, RNA in situ) PMID:8698813
- Pecam1 (platelet/endothelial cell adhesion molecule 1): (TS21, RNA in situ) PMID:31754927
- Psmc2 (proteasome (prosome, macropain) 26S subunit, ATPase 2): (TS20, RNA in situ) PMID:9107682
- Ptch1 (patched 1): (TS21, RNA in situ) PMID:14745966
- Pth1r (parathyroid hormone 1 receptor): (TS21, RNA in situ) PMID:14745966
- Pthlh (parathyroid hormone-like peptide): (TS21, RNA in situ) PMID:14745966
- Ror2 (receptor tyrosine kinase-like orphan receptor 2): (TS20, RNA in situ) PMID:11429290; (TS21, RNA in situ) PMID:11429290
- Rpl10 (ribosomal protein L10): (TS22, immunohistochemistry) PMID:10234813
- Rptn (repetin): (TS26, RT-PCR) PMID:23439395; (TS22, RT-PCR) PMID:23439395; 1 more
- Rspo4 (R-spondin 4): (TS23, RNA in situ) PMID:17041604; (TS23, RT-PCR) PMID:23192966
- Runx2 (runt related transcription factor 2): (TS26, immunohistochemistry) PMID:11230154; (TS22, RNA in situ) PMID:11969258
- Runx3 (runt related transcription factor 3): (TS22, RNA in situ) PMID:11969258
- Sall3 (spalt like transcription factor 3): (TS21, RNA in situ) PMID:11231076
- Scx (scleraxis scleraxis bHLH transcription factor): (TS20, RNA in situ) PMID:12168674; (TS22, RNA in situ) PMID:15183306
- Sdr42e1 (short chain dehydrogenase/reductase family 42E, member 1): (TS23, RNA in situ) PMID:21267068
- Sfrp2 (secreted frizzled-related protein 2): (TS23, RNA in situ) PMID:15183306
- Shisa2 (shisa family member 2): (TS21, RNA in situ) PMID:16773659
- Sim2 (single-minded family bHLH transcription factor 2): (TS24, RNA in situ) PMID:8812055
- Six1 (sine oculis-related homeobox 1): (TS22, RNA in situ) PMID:15183306
- Six2 (sine oculis-related homeobox 2): (TS22, RNA in situ) PMID:15183306
- Slit2 (slit guidance ligand 2): (TS21, RNA in situ) PMID:10349621
- Slit3 (slit guidance ligand 3): (TS22, RNA in situ) PMID:10349621; (TS21, RNA in situ) PMID:10349621
- Sox9 (SRY (sex determining region Y)-box 9): (TS21, RNA in situ) PMID:7704017; (TS21, RNA in situ) PMID:23994639
- Spry1 (sprouty RTK signaling antagonist 1): (TS22, RNA in situ) PMID:11731251
- Spry2 (sprouty RTK signaling antagonist 2): (TS22, RNA in situ) PMID:11731251
- Spry4 (sprouty RTK signaling antagonist 4): (TS22, RNA in situ) PMID:11731251
- Sulf1 (sulfatase 1): (TS21, RNA in situ) PMID:20503373; (TS20, RNA in situ) PMID:20503373
- Sulf2 (sulfatase 2): (TS21, RNA in situ) PMID:20503373; (TS20, RNA in situ) PMID:20503373
- Tango2 (transport and golgi organization 2): (TS21, RNA in situ) PMID:8268909
- Tbx15 (T-box 15): (TS20, knock-in reporter) PMID:15652702
- Tbx2 (T-box 2): (TS20, RNA in situ) PMID:22573616
- Tcf7l2 (transcription factor 7 like 2, T cell specific, HMG box): (TS21, RNA in situ) PMID:9784592
- Tgfbr2 (transforming growth factor, beta receptor II): (TS23, RNA in situ) PMID:8541216
- Trim24 (tripartite motif-containing 24): (TS22, RNA in situ) PMID:10525195
- Trps1 (transcriptional repressor GATA binding 1): (TS21, RNA in situ) PMID:11285235; (TS20, RNA in situ) PMID:11285235
- Utrn (utrophin): (TS23, RNA in situ) PMID:8589441; (TS20, RNA in situ) PMID:8589441; 1 more
- Wfikkn2 (WAP, follistatin/kazal, immunoglobulin, kunitz and netrin domain containing 2): (TS20, RNA in situ) PMID:22937083
- Ywhae (tyrosine 3-monooxygenase/tryptophan 5-monooxygenase activation protein, epsilon polypeptide): (TS21, RNA in situ) PMID:7750640
- Zmiz1 (zinc finger, MIZ-type containing 1): (TS22, RNA in situ) PMID:18053775; (TS24, RNA in situ) PMID:18053775
